Gene set: Thoracic thymus_CT1_CD8+ T memory
Species: Homo sapiens
Database: Harmonizome dataset HuBMAP ASCT+B Annotations
Link: http://purl.obolibrary.org/obo/CL_0000909
Set type: cell type
Association: gene-cell type associations from curated genetic association studies
Measurement: association by various assays and literature curation

Genes (10):
CCL4, CCL5, CD8A, CD8B, CRTAM, CST7, GZMK, LYAR, NKG7, RGCC
